nonautoimmune hyperthyroidism
Rattus norvegicus, Alliance of Genome Resources disease annotations

A hyperthyroidism that is characterized by passive transfer of maternal autoantibodies and that has material basis in heterozygous mutation in the thyroid-stimulating hormone receptor gene (TSHR) on chromosome 14q31.

Identifier: DOID:0081101
Synonyms: nonautoimmune hyperthyroidism, autosomal dominant; nonautoimmune hyperthyroidism, congenital; Toxic Thyroid Hyperplasia, Autosomal Dominant
Parent terms: is a autosomal dominant disease; is a hyperthyroidism
Evidence codes: IEA electronic annotation

Associated genes (1):
- Tshr (thyroid stimulating hormone receptor): implicated via orthology, IEA based on TSHR (Hsa)
